Organism: Saccharomyces cerevisiae S288C
Source: Saccharomyces Genome Database phenotype annotations

Genes whose perturbation gives this phenotype (2):
- RCK1 (putative serine/threonine protein kinase RCK1): null, homozygous diploid PMID:10778743
- RCK2 (serine/threonine protein kinase RCK2): null, homozygous diploid PMID:10778743

Phenotype: meiotic recombination: normal
The exchange of genetic material between non-sister chromatids in a pair of homologous chromosomes during meiosis.
